# PD179476

Organism: Homo sapiens
Source: Probes & Drugs

Targets (4):
- OPRD1 (opioid receptor delta 1): cellular pActivity 5.48
- OPRK1 (opioid receptor kappa 1): cellular pActivity 6.12
- OPRL1 (opioid related nociceptin receptor 1): cellular pActivity 7.85
- OPRM1 (opioid receptor mu 1): cellular pActivity 6.11
